APBA2
Homo sapiens, Enrichr library BioPlex 2017

Set type: proteins that physically interact with the named protein or belong to its complex
Resource: http://bioplex.hms.harvard.edu/

Genes (18):
AAGAB, APBA1, APEX2, BTRC, DDX24, DMWD, FBXW11, HERC2, IQSEC1, IQSEC2, KLRG2, NECAB3, PLD1, TJAP1, TRIM41, USP20, USP33, ZNF518A
